nicotinate phosphoribosyltransferase activity
Sus scrofa, Gene Ontology annotations

Catalysis of the reaction: nicotinate + 5-phospho-alpha-D-ribose 1-diphosphate + ATP + H2O = nicotinate beta-D-ribonucleotide + ADP + phosphate + diphosphate.

Identifier: GO:0004516
Parent terms: is a ligase activity, forming carbon-nitrogen bonds
Aspect: molecular function
Evidence codes: IEA electronic annotation

Genes annotated directly (1):
- NAPRT (nicotinate phosphoribosyltransferase): enables, IEA
